Organism: Homo sapiens
Source: Human Phenotype Ontology gene annotations

Genes with this phenotype in their diseases (5):
- NOTCH3 (notch receptor 3): autosomal recessive cerebral arteriopathy with subcortical infarcts and leukoencephalopathy 1 (OMIM:621295, 2/2)
- GCSH (glycine cleavage system protein H): multiple mitochondrial dysfunctions syndrome 7 (OMIM:620423, 3/3)
- MDGA2 (MAM domain containing glycosylphosphatidylinositol anchor 2): developmental and epileptic encephalopathy 122 (OMIM:621608, 1/7)
- NDUFAF8 (NADH:ubiquinone oxidoreductase complex assembly factor 8): mitochondrial complex I deficiency, nuclear type 34 (OMIM:618776)
- FDXR (ferredoxin reductase): multiple mitochondrial dysfunctions syndrome 9B (OMIM:620887, 6/6)

Genes in whose patients this phenotype was looked for and not seen (2):
- PPFIA3 (PPFI scaffold protein A3): PPFIA3-related neurodevelopmental disorder (OMIM:621122, 0/3)
- CST3 (cystatin C): autosomal dominant adult-onset leukodystrophy without amyloid angiopathy (OMIM:621214, 0/13)

Phenotype: Abnormal diffusion weighted cerebral MRI morphology
A diffusion abnormality observed in diffusion-weighted magnetic resonance imaging (MRI) of the brain. Molecular diffusion refers to the notion that any type of molecule in a fluid (eg, water) is randomly displaced as the molecule is agitated by thermal energy. Restricted diffusion of water appears bright on diffusion-weighted images.
Identifier: HP:0032615
Synonyms: Diffusion weighted imaging (DWI) abnormality; Diffusion weighted magnetic resonance imaging (DWI) abnormality; MRI diffusion abnormality of the cerebrum
Parent terms: is a Abnormal cerebral morphology
